Organism: Homo sapiens
Source: Harmonizome dataset COMPARTMENTS Text-mining Protein Localization Evidence Scores
Set type: cellular component
Association: protein-cellular component associations from automated text-mining of biomedical literature
Measurement: association by text-mining

Genes (47):
SGCG, SGCD, SGCA, DMD, SGCB, DAG1, SSPN, SGCE, SGCZ, DYSF, CAPN3, LAMA2, UTRN, CAV3, FLNC, SNTA1, MYOT, FKRP, EMD, DTNB, FKTN, ADHFE1, ITGA7, MTFR1, TRIM32,
PLAGL1, ACTN2, PDK4, TUSC3, NEB, LMNA, LDB3, ACSS1, GPX7, TTN, VCL, TCAP, DNM2, KIF21A, POMGNT1, MYOZ1, CAPN7, AQP4, MYOF, SPTB, ELP1, GAA

Set: sarcoglycan complex
A protein complex formed of four sarcoglycans plus sarcospan; there are six known sarcoglycans: alpha-, beta-, gamma-, delta-, epsilon- and zeta-sarcoglycan; all are N-glycosylated single-pass transmembrane proteins. The sarcoglycan-sarcospan complex is a subcomplex of the dystrophin glycoprotein complex, and is fixed to the dystrophin axis by a lateral association with the dystroglycan complex. (Gene Ontology, GO_0016012)
